Organism: Homo sapiens
Source: Enrichr library Jensen DISEASES
Set type: genes associated with a disease
Resource: http://diseases.jensenlab.org/

Genes (45):
ALDH1A2 CECR2 CECR7 CFC1 CHD7 CHRD CLTCL1 CRKL CYP26B1 DGCR2 DGCR5 DGCR6 DGCR6L DGCR8 DROSHA ESS2 FAM230A FGF8 GNB1L GOLGA1 GSC2 GTF3A HIC2 HIRA HIRIP3
HSA-MIR-185-3P HSA-MIR-491-3P LZTR1 MRPL40 NKX2-6 ORC2 PMM2 PRODH PTER RANBP1 SEPTIN5 SLBP SLC25A1 TBX1 TBX10 TBX22 TBX5 UFD1 USP18 ZNF74

Gene list: DiGeorge syndrome
